neuregulin binding (GO:0038132)
Homo sapiens, miEAA, GO Annotations indirect mature

microRNAs (97):
- hsa-miR-192-5p
- hsa-miR-6779-5p
- hsa-miR-7109-3p
- hsa-miR-6751-5p
- hsa-miR-6788-5p
- hsa-miR-34a-5p
- hsa-miR-331-3p
- hsa-miR-8063
- hsa-miR-449b-5p
- hsa-miR-3913-5p
- hsa-miR-1273h-5p
- hsa-miR-450a-1-3p
- hsa-miR-32-5p
- hsa-miR-3122
- hsa-miR-142-3p
- hsa-miR-140-3p
- hsa-miR-4284
- hsa-miR-6780a-5p
- hsa-miR-33a-3p
- hsa-miR-30c-1-3p
- hsa-miR-320a-3p
- hsa-miR-887-5p
- hsa-miR-4311
- hsa-miR-4446-5p
- hsa-miR-125a-5p
- hsa-miR-34c-5p
- hsa-miR-6832-5p
- hsa-miR-6835-5p
- hsa-miR-323b-3p
- hsa-miR-6785-5p
- hsa-miR-29c-3p
- hsa-miR-1-3p
- hsa-miR-15b-5p
- hsa-miR-4698
- hsa-miR-3689c
- hsa-miR-6752-5p
- hsa-miR-204-5p
- hsa-miR-6801-3p
- hsa-miR-6842-5p
- hsa-miR-583
- hsa-miR-24-3p
- hsa-miR-30c-5p
- hsa-miR-6826-3p
- hsa-miR-6799-5p
- hsa-miR-4728-5p
- hsa-miR-125b-5p
- hsa-miR-30c-2-3p
- hsa-miR-6810-3p
- hsa-miR-29b-3p
- hsa-miR-143-5p
- hsa-miR-4732-5p
- hsa-miR-92b-3p
- hsa-miR-449a
- hsa-miR-548c-3p
- hsa-miR-3689a-3p
- hsa-miR-17-3p
- hsa-miR-6089
- hsa-miR-143-3p
- hsa-miR-7977
- hsa-miR-383-3p
- hsa-miR-335-5p
- hsa-miR-548e-5p
- hsa-miR-338-3p
- hsa-miR-597-5p
- hsa-miR-219a-2-3p
- hsa-miR-215-5p
- hsa-miR-2113
- hsa-miR-155-5p
- hsa-miR-301a-5p
- hsa-miR-16-5p
- hsa-miR-218-5p
- hsa-miR-7110-5p
- hsa-miR-6803-5p
- hsa-miR-98-5p
- hsa-miR-196a-5p
- hsa-miR-149-3p
- hsa-miR-29a-3p
- hsa-miR-6513-5p
- hsa-miR-7106-5p
- hsa-let-7a-5p
- hsa-miR-199a-5p
- hsa-miR-30b-3p
- hsa-miR-124-3p
- hsa-miR-3689b-3p
- hsa-miR-592
- hsa-miR-30a-5p
- hsa-miR-6507-5p
- hsa-let-7c-5p
- hsa-miR-5701
- hsa-miR-486-3p
- hsa-miR-22-3p
- hsa-miR-205-5p
- hsa-miR-4328
- hsa-miR-3679-3p
- hsa-miR-6883-5p
- hsa-miR-1276
- hsa-miR-5693
